# Mouse 15 Lamp5

Organism: Mus musculus
Source: Enrichr library Allen Brain Atlas 10x scRNA 2021
Set type: marker genes of a cell type
Resource: https://portal.brain-map.org/

Up-regulated or higher (12):
Arl4a, Tdrd3, Tbc1d30, Vrk1, Fgf13, Sema6a, Sv2c, Hs3st5, Prkar2b, Adamts17, Sgk1, Ttc28

Down-regulated or lower (17):
Fut9, Stxbp5l, Tmeff2, Lrrc7, Dmd, Gm48091, Pkp4, Sez6l, Gda, Marcks, Oxr1, Cadm1, Tjp1, Ywhaq, Ralyl, Gap43, Chn1
